# TCF21 (transcription factor 21)

Organism: Homo sapiens
Source: ChEA3 tissue library, lymphatic
Content: genes co-expressed with the factor in samples of this tissue

Co-expressed genes (300):
CRABP1, KAZALD1, ASTN1, MADCAM1, NFE2, CPB1, FRZB, HBA1, GP9, HBBP1, HBA2, TMCC2, SERPINI2, PF4, HBM, ALAS2, EPB42, SPTA1, TLX1, PTF1A, RP6-149D17.1, AQP12A, REG3G, PNLIPRP2, PLA2G1B,
HEMGN, CTRB1, CTRB2, CPA2, CPA1, CELA3A, AC104389.1, SYCN, INS, CLPS, CEL, AHSP, KCNK16, CCKAR, AQP12B, DPEP1, GFRA2, GP2, GCG, RBPJL, CHGA, TRIM10, APLNR, GYPB, GYPA,
CRYBA2, HBG1, PRSS1, HBZ, HBE1, NKX2-5, HBG2, DLK1, SPTB, GATA1, CTRC, NKX6-1, PNLIPRP1, ANK1, SFRP5, EPHA8, PPBP, KLF1, GPR88, ADRA1D, SLC4A1, SST, PHOSPHO1, RHAG, IGF2,
CD5L, ATP1B2, HBQ1, EDN3, SLC25A37, PPY, KRT35, LY6G6D, PLPPR5, XPO7, LILRB5, CELA3B, CXCR2P1, CHRM4, P3H2, GFRA3, SMTNL2, NKX2-3, SLC16A9, FBLN5, MAGEL2, TUBB1, RHCE, SEMA6D, SLC40A1,
PRSS35, OSBP2, XK, MEST, VWA5B2, DADB-110M10.7, XXBAC-BPG32J3.19, CNTN1, DAMA-236L13.19, SPINK1, BPGM, TMEM196, RNF186, NGFR, CFP, RIPOR3, VCAM1, LAMC3, HMBS, MIMS3P, KEL, TRIM58, C1QC, PLVAP, AMHR2,
ITGA2B, CFTR, BRINP2, LY6G6F, GATA5, AQP8, LTBP4, SHISA7, PDGFRB, GDPD2, NCOA4, PRSS3P2, CETP, PGM5P4, SCGN, CLIC5, EMILIN1, NPHS2, BTBD17, FAM110B, CSF1R, IL17RD, NKX3-2, P2RY13, RP11-307E17.11,
LIPA, CPNE4, FCGRT, MAFB, OPCML, GPR119, MCOLN1, LRRC4B, SIGLEC12, RGL1, RASL11B, CTSE, CD68, SDC3, SCG5, ADGRL2, CD163L1, NYNRIN, C1QA, PRR35, CTC-756D1.1, GAP43, AIF1L, FIBIN, ARHGEF40,
WDR86, COXFA4L2, EFNB1, CHODL, SLIT2, DCAF12, ADRA2B, SEPTIN4, PCDH18, SUCNR1, NPR3, MFSD2B, CXCL6, SGCG, MEIS1, IL34, FGF12, CPVL, CFC1B, SLC35D3, NATD1, FCGR3B, TBX2, FIGN, COL6A6,
RUNDC3A, GPBAR1, COL5A1, FHDC1, LILRB2, PTK7, LGMN, P2RX6, NR5A1, LRRC25, MS4A7, LRFN2, STRADB, MYL4, ERP27, ABCC8, TMEM132E, CCM2L, CXCL12, SPIC, ADORA1, BLVRB, P2RY6, UCN3, CTTNBP2,
SSTR1, SIGLEC11, TSHZ3, CHRNA4, AFAP1L2, ADCYAP1R1, BCAM, NOX5, TGFBI, AIF1, IFIT1B, C1QB, PCDH12, SLC39A5, CADM2, PPT1, ELN, FCN1, SLC7A8, AGTR2, DENND2A, OLFML2A, GATM, DNASE1L3, ARHGAP28,
CMKLR1, FBN3, CD163, PLXNB2, ANK2, TAC1, PTH1R, CRHBP, EFNB3, SECTM1, GUCY1B1, GYPE, DMTN, TNS3, ADGRA2, UBE2O, IGSF21, PLEKHA6, NR2F2, RP11-807H22.6, HMOX1, TNN, MKRN1, SERPINA5, STC2,
SOFU1, BGN, OIT3, RFX6, AP2A2, PF4V1, IL22RA1, EXTL1, TSPO2, GPC6, AC008984.7, ENPEP, DAAM2, LINGO1, KCNJ5, ENTPD3, ANTXR1, CNGA3, C10orf105, LRRN4, PDGFRA, FOXRED2, ABCC5, HBB, EMID1
